# Ectopia pupillae

Organism: Homo sapiens
Source: Enrichr library Rare Diseases AutoRIF Gene Lists
Set type: genes associated with a disease
Resource: https://amp.pharm.mssm.edu/geneshot/

Genes (248):
AAAS, ABCB1, ABO, ACD, ACTA2, ADAMTS4, ADAMTSL4, ADAR, ADRA2A, AFP, AGA, AIDA, ALPI, ANAPC11, ANG, APC, APOE, AQP4, ARC, ARG1, ARTN, AURKB, AVIL, BAD, BCHE,
BCR, BID, BOLL, BPI, C2, C3, C5, C6, C7, CA1, CA2, CAD, CARS1, CAST, CBS, CCK, CCNB1, CD14, CD4, CD68, CD99, CEACAM5, CFI, CFP, CHIA,
CHRNA7, CIC, CIT, CKAP4, CLN3, CLN8, CNGB3, CNTF, COIL, COL19A1, COL1A1, CPD, CRP, CTLA4, CTNS, CYP1B1, CYP2D6, CYP3A4, CYP3A5, DAP, DCD, DCT, DMD, DOK7, DPT,
DSP, DTL, EBP, ECD, EFS, EGF, ENSA, EPO, ERC2, ERG, ETS2, EWSR1, F2, FAP, FAS, FBN1, FBN2, FDPS, FES, FGF2, FLI1, FLNA, FOXC1, FRY, GALE,
GALT, GAN, GCA, GDNF, GFAP, GPI, GPR180, GPT, GSC, HBA1, HIRA, HLA-B, HP, HPD, HRC, IDE, IDH1, IL1B, IMPDH1, INA, INHA, INS, IRX3, ITCH, KARS1,
KY, LAMA4, LAMB1, LAMB2, LARS1, LAT, LBP, LEPR, LOXL1, LSS, LUM, MAF, MAK, MAL, MALL, MARCO, MARS1, MBP, MECP2, MGMT, MGP, MKI67, MLH1, MOK, MPG,
MPZ, MSC, MSN, MTM1, MUSK, MVD, MYC, MYH11, MYOC, MYOD1, NAPB, NAV1, NES, NIN, NKTR, NODAL, NOTO, NPS, NRG1, NSF, NUCLEOLIN, OGT, OPN4, OPTN, ORAI1,
OTC, PALM, PAM, PANK2, PAX5, PAX6, PDC, PGF, PHOX2B, PIP, PITX2, PITX3, PKD2, PKHD1, PML, PMP22, POLE, POLI, POMC, POR, POU4F1, POU4F2, PRDM9, PRKN, PRL,
PSD, PTH, PVR, REC8, REN, RET, RGS9, RHO, RNF212, RO60, RPE, RPE65, S100B, SACS, SCD, SCN5A, SHANK3, SMAD3, SMAD4, SMC3, SOX2, SPMIP8, SPO11, SRC, SRI,
SRY, STAR, STIM1, STIM2, TANK, TCF3, TEC, TEF, TERT, TES, TF, TG, TGDS, TLE5, TNF, TOP2A, TOP2B, TPO, TRPM1, TTPA, URAHP, VIM, VIP
